protein localization to tricellular tight junction
Xenopus laevis, Gene Ontology annotations

A process in which a protein is transported to, or maintained in, a location within a tricellular tight junction.

Identifier: GO:0061833
Parent terms: is a protein localization to cell-cell junction
Aspect: biological process
Evidence codes: ISS sequence or structural similarity

Genes annotated directly (1):
- ildr1.L (immunoglobulin-like domain containing receptor 1 L homeolog): acts upstream of or within, ISS
